# BEAN1

Organism: Homo sapiens
Source: Harmonizome dataset Pathway Commons Protein-Protein Interactions
Set type: interacting protein
Association: protein-protein associations from low-throughput or high-throughput protein-protein interaction data
Measurement: association by data aggregation

brain expressed, associated with NEDD4, 1. The protein encoded by this gene is one of several proteins that interact with NEDD4, a member of a family of ubiquitin-protein ligases. These proteins have PY motifs in common that bind to the WW domains of NEDD4. NEDD4 is developmentally regulated, and is highly expressed in embryonic tissues. Mutations in this gene (i.e., intronic insertions of >100 copies of pentanucleotide repeats including a (TGGAA)n sequence) are associated with spinocerebellar ataxia type 31. Alternatively spliced transcript variants encoding different isoforms have been found for this gene. [provided by RefSeq, May 2010] (NCBI Entrez Gene Database, 146227)

Genes (2):
- BAG3 (BAG cochaperone 3)
- PKM (pyruvate kinase M1/2)

Link: http://www.ncbi.nlm.nih.gov/gene/146227
